# GO0000981 sequence specific dna binding rna polymerase ii transcription factor activity

Organism: Mus musculus
Source: miEAA, miRWalk GO mature

microRNAs (30):
- mmu-let-7b-5p
- mmu-miR-106a-5p
- mmu-miR-106b-5p
- mmu-miR-122-5p
- mmu-miR-124-3p
- mmu-miR-126a-3p
- mmu-miR-126a-5p
- mmu-miR-133a-3p
- mmu-miR-136-5p
- mmu-miR-146a-5p
- mmu-miR-155-5p
- mmu-miR-15a-5p
- mmu-miR-17-5p
- mmu-miR-181a-5p
- mmu-miR-1a-3p
- mmu-miR-20a-5p
- mmu-miR-223-3p
- mmu-miR-23b-3p
- mmu-miR-24-3p
- mmu-miR-26a-5p
- mmu-miR-27b-3p
- mmu-miR-30e-5p
- mmu-miR-324-3p
- mmu-miR-340-5p
- mmu-miR-34b-5p
- mmu-miR-425-5p
- mmu-miR-470-5p
- mmu-miR-7b-5p
- mmu-miR-9-5p
- mmu-miR-93-5p
